Organism: Homo sapiens
Source: miEAA, MNDR precursor

microRNAs (550):
hsa-let-7a-1, hsa-let-7a-2, hsa-let-7a-3, hsa-let-7b, hsa-let-7c, hsa-let-7d, hsa-let-7e, hsa-let-7f-1, hsa-let-7f-2, hsa-let-7g, hsa-let-7i, hsa-mir-1-1, hsa-mir-1-2, hsa-mir-100, hsa-mir-101-1, hsa-mir-101-2, hsa-mir-103a-1, hsa-mir-103a-2, hsa-mir-103b-1, hsa-mir-103b-2, hsa-mir-105-1, hsa-mir-105-2, hsa-mir-106a, hsa-mir-106b, hsa-mir-107,
hsa-mir-10a, hsa-mir-10b, hsa-mir-1179, hsa-mir-1180, hsa-mir-1181, hsa-mir-1183, hsa-mir-1184-1, hsa-mir-1202, hsa-mir-1207, hsa-mir-122, hsa-mir-1224, hsa-mir-1227, hsa-mir-1228, hsa-mir-1229, hsa-mir-1231, hsa-mir-1233-1, hsa-mir-1233-2, hsa-mir-1234, hsa-mir-1236, hsa-mir-124-1, hsa-mir-124-2, hsa-mir-124-3, hsa-mir-1245a, hsa-mir-1245b, hsa-mir-1246,
hsa-mir-1247, hsa-mir-1249, hsa-mir-1256, hsa-mir-1258, hsa-mir-125a, hsa-mir-125b-1, hsa-mir-125b-2, hsa-mir-126, hsa-mir-1260a, hsa-mir-1266, hsa-mir-127, hsa-mir-1271, hsa-mir-1273c, hsa-mir-1275, hsa-mir-128-1, hsa-mir-128-2, hsa-mir-1285-1, hsa-mir-1285-2, hsa-mir-1286, hsa-mir-1287, hsa-mir-129-1, hsa-mir-129-2, hsa-mir-1290, hsa-mir-1293, hsa-mir-1296,
hsa-mir-1297, hsa-mir-1299, hsa-mir-1301, hsa-mir-1302-1, hsa-mir-1302-2, hsa-mir-1302-3, hsa-mir-1302-4, hsa-mir-1302-5, hsa-mir-1302-6, hsa-mir-1302-7, hsa-mir-1302-8, hsa-mir-1303, hsa-mir-1305, hsa-mir-130a, hsa-mir-130b, hsa-mir-132, hsa-mir-1322, hsa-mir-1323, hsa-mir-133a-1, hsa-mir-133a-2, hsa-mir-133b, hsa-mir-134, hsa-mir-135a-1, hsa-mir-135a-2, hsa-mir-135b,
hsa-mir-136, hsa-mir-137, hsa-mir-138-1, hsa-mir-138-2, hsa-mir-139, hsa-mir-140, hsa-mir-141, hsa-mir-142, hsa-mir-143, hsa-mir-144, hsa-mir-145, hsa-mir-1469, hsa-mir-146a, hsa-mir-146b, hsa-mir-1471, hsa-mir-147a, hsa-mir-147b, hsa-mir-148a, hsa-mir-148b, hsa-mir-149, hsa-mir-150, hsa-mir-151a, hsa-mir-151b, hsa-mir-152, hsa-mir-153-1,
hsa-mir-153-2, hsa-mir-154, hsa-mir-155, hsa-mir-15a, hsa-mir-15b, hsa-mir-16-1, hsa-mir-16-2, hsa-mir-17, hsa-mir-181a-1, hsa-mir-181a-2, hsa-mir-181b-1, hsa-mir-181b-2, hsa-mir-181c, hsa-mir-181d, hsa-mir-182, hsa-mir-1827, hsa-mir-183, hsa-mir-184, hsa-mir-185, hsa-mir-186, hsa-mir-187, hsa-mir-188, hsa-mir-18a, hsa-mir-18b, hsa-mir-1909,
hsa-mir-190a, hsa-mir-190b, hsa-mir-191, hsa-mir-1915, hsa-mir-192, hsa-mir-193a, hsa-mir-193b, hsa-mir-194-1, hsa-mir-194-2, hsa-mir-195, hsa-mir-196a-1, hsa-mir-196a-2, hsa-mir-196b, hsa-mir-197, hsa-mir-1972-1, hsa-mir-198, hsa-mir-199a-1, hsa-mir-199a-2, hsa-mir-199b, hsa-mir-19a, hsa-mir-19b-1, hsa-mir-19b-2, hsa-mir-200a, hsa-mir-200b, hsa-mir-200c,
hsa-mir-202, hsa-mir-203a, hsa-mir-204, hsa-mir-205, hsa-mir-206, hsa-mir-208a, hsa-mir-208b, hsa-mir-20a, hsa-mir-20b, hsa-mir-21, hsa-mir-210, hsa-mir-211, hsa-mir-2110, hsa-mir-212, hsa-mir-214, hsa-mir-215, hsa-mir-216a, hsa-mir-216b, hsa-mir-217, hsa-mir-218-1, hsa-mir-218-2, hsa-mir-22, hsa-mir-221, hsa-mir-222, hsa-mir-223,
hsa-mir-224, hsa-mir-2355, hsa-mir-23a, hsa-mir-23b, hsa-mir-24-1, hsa-mir-24-2, hsa-mir-25, hsa-mir-26a-1, hsa-mir-26a-2, hsa-mir-26b, hsa-mir-27a, hsa-mir-27b, hsa-mir-28, hsa-mir-2861, hsa-mir-296, hsa-mir-297, hsa-mir-298, hsa-mir-299, hsa-mir-29a, hsa-mir-29b-1, hsa-mir-29b-2, hsa-mir-29c, hsa-mir-300, hsa-mir-301a, hsa-mir-301b,
hsa-mir-302a, hsa-mir-302b, hsa-mir-302c, hsa-mir-302d, hsa-mir-302e, hsa-mir-302f, hsa-mir-30a, hsa-mir-30b, hsa-mir-30c-1, hsa-mir-30c-2, hsa-mir-30d, hsa-mir-30e, hsa-mir-31, hsa-mir-3130-1, hsa-mir-3130-2, hsa-mir-3148, hsa-mir-3151, hsa-mir-3163, hsa-mir-3179-1, hsa-mir-3179-2, hsa-mir-3179-3, hsa-mir-3186, hsa-mir-3196, hsa-mir-32, hsa-mir-320a,
hsa-mir-320b-1, hsa-mir-320b-2, hsa-mir-320c-1, hsa-mir-320c-2, hsa-mir-320d-1, hsa-mir-320d-2, hsa-mir-320e, hsa-mir-323a, hsa-mir-323b, hsa-mir-324, hsa-mir-325, hsa-mir-326, hsa-mir-328, hsa-mir-329-1, hsa-mir-329-2, hsa-mir-330, hsa-mir-331, hsa-mir-335, hsa-mir-337, hsa-mir-338, hsa-mir-339, hsa-mir-33a, hsa-mir-33b, hsa-mir-340, hsa-mir-342,
hsa-mir-345, hsa-mir-346, hsa-mir-34a, hsa-mir-34b, hsa-mir-34c, hsa-mir-361, hsa-mir-362, hsa-mir-363, hsa-mir-365a, hsa-mir-365b, hsa-mir-367, hsa-mir-369, hsa-mir-370, hsa-mir-371a, hsa-mir-372, hsa-mir-373, hsa-mir-374a, hsa-mir-374b, hsa-mir-375, hsa-mir-376a-1, hsa-mir-376a-2, hsa-mir-376b, hsa-mir-376c, hsa-mir-377, hsa-mir-378a,
hsa-mir-378b, hsa-mir-378c, hsa-mir-378d-1, hsa-mir-378d-2, hsa-mir-378e, hsa-mir-378f, hsa-mir-378g, hsa-mir-378h, hsa-mir-378i, hsa-mir-379, hsa-mir-381, hsa-mir-382, hsa-mir-383, hsa-mir-384, hsa-mir-3940, hsa-mir-409, hsa-mir-410, hsa-mir-411, hsa-mir-421, hsa-mir-422a, hsa-mir-423, hsa-mir-424, hsa-mir-425, hsa-mir-4257, hsa-mir-429,
hsa-mir-4306, hsa-mir-431, hsa-mir-432, hsa-mir-433, hsa-mir-448, hsa-mir-449a, hsa-mir-449b, hsa-mir-449c, hsa-mir-450a-1, hsa-mir-450a-2, hsa-mir-450b, hsa-mir-451a, hsa-mir-451b, hsa-mir-452, hsa-mir-454, hsa-mir-455, hsa-mir-483, hsa-mir-484, hsa-mir-485, hsa-mir-486-1, hsa-mir-487a, hsa-mir-487b, hsa-mir-488, hsa-mir-489, hsa-mir-490,
hsa-mir-491, hsa-mir-492, hsa-mir-493, hsa-mir-494, hsa-mir-495, hsa-mir-497, hsa-mir-498, hsa-mir-499a, hsa-mir-499b, hsa-mir-500a, hsa-mir-500b, hsa-mir-501, hsa-mir-502, hsa-mir-503, hsa-mir-504, hsa-mir-505, hsa-mir-506, hsa-mir-507, hsa-mir-508, hsa-mir-509-1, hsa-mir-509-2, hsa-mir-509-3, hsa-mir-510, hsa-mir-512-1, hsa-mir-512-2,
hsa-mir-513a-1, hsa-mir-513a-2, hsa-mir-513b, hsa-mir-513c, hsa-mir-514a-1, hsa-mir-514a-2, hsa-mir-514a-3, hsa-mir-515-1, hsa-mir-515-2, hsa-mir-516a-1, hsa-mir-516a-2, hsa-mir-516b-1, hsa-mir-516b-2, hsa-mir-517a, hsa-mir-517c, hsa-mir-518a-1, hsa-mir-518a-2, hsa-mir-518b, hsa-mir-518c, hsa-mir-518e, hsa-mir-518f, hsa-mir-519a-1, hsa-mir-519a-2, hsa-mir-519b, hsa-mir-519c,
hsa-mir-519d, hsa-mir-519e, hsa-mir-520a, hsa-mir-520b, hsa-mir-520c, hsa-mir-520d, hsa-mir-520e, hsa-mir-520f, hsa-mir-520g, hsa-mir-520h, hsa-mir-521-1, hsa-mir-521-2, hsa-mir-522, hsa-mir-523, hsa-mir-524, hsa-mir-525, hsa-mir-526a-1, hsa-mir-526a-2, hsa-mir-526b, hsa-mir-527, hsa-mir-532, hsa-mir-539, hsa-mir-542, hsa-mir-544a, hsa-mir-544b,
hsa-mir-545, hsa-mir-548a-1, hsa-mir-548a-2, hsa-mir-548a-3, hsa-mir-548b, hsa-mir-548c, hsa-mir-548d-1, hsa-mir-548d-2, hsa-mir-550a-1, hsa-mir-550a-2, hsa-mir-550a-3, hsa-mir-550b-1, hsa-mir-550b-2, hsa-mir-551a, hsa-mir-552, hsa-mir-557, hsa-mir-561, hsa-mir-564, hsa-mir-567, hsa-mir-569, hsa-mir-570, hsa-mir-571, hsa-mir-572, hsa-mir-574, hsa-mir-575,
hsa-mir-577, hsa-mir-582, hsa-mir-583, hsa-mir-584, hsa-mir-589, hsa-mir-590, hsa-mir-591, hsa-mir-592, hsa-mir-593, hsa-mir-595, hsa-mir-596, hsa-mir-598, hsa-mir-599, hsa-mir-600, hsa-mir-602, hsa-mir-603, hsa-mir-605, hsa-mir-608, hsa-mir-610, hsa-mir-611, hsa-mir-612, hsa-mir-614, hsa-mir-615, hsa-mir-616, hsa-mir-617,
hsa-mir-619, hsa-mir-621, hsa-mir-622, hsa-mir-624, hsa-mir-625, hsa-mir-627, hsa-mir-628, hsa-mir-629, hsa-mir-630, hsa-mir-632, hsa-mir-633, hsa-mir-635, hsa-mir-636, hsa-mir-637, hsa-mir-638, hsa-mir-640, hsa-mir-641, hsa-mir-642a, hsa-mir-642b, hsa-mir-646, hsa-mir-647, hsa-mir-648, hsa-mir-650, hsa-mir-652, hsa-mir-654,
hsa-mir-655, hsa-mir-657, hsa-mir-658, hsa-mir-659, hsa-mir-660, hsa-mir-661, hsa-mir-662, hsa-mir-663a, hsa-mir-663b, hsa-mir-664a, hsa-mir-668, hsa-mir-671, hsa-mir-675, hsa-mir-7-1, hsa-mir-7-2, hsa-mir-7-3, hsa-mir-708, hsa-mir-711, hsa-mir-718, hsa-mir-744, hsa-mir-758, hsa-mir-760, hsa-mir-765, hsa-mir-766, hsa-mir-767,
hsa-mir-769, hsa-mir-873, hsa-mir-874, hsa-mir-885, hsa-mir-9-1, hsa-mir-9-2, hsa-mir-9-3, hsa-mir-922, hsa-mir-92a-1, hsa-mir-92a-2, hsa-mir-92b, hsa-mir-93, hsa-mir-933, hsa-mir-935, hsa-mir-938, hsa-mir-941-1, hsa-mir-941-3, hsa-mir-941-4, hsa-mir-942, hsa-mir-944, hsa-mir-95, hsa-mir-96, hsa-mir-98, hsa-mir-99a, hsa-mir-99b

microRNA set: Central Nervous System Diseases
